# fibroblast growth factor receptor signaling pathway (GO:0008543)

Organism: Danio rerio
Source: FishEnrichr library GO Biological Process 2018
Set type: genes annotated to a Gene Ontology biological process

Genes (13):
churc1, cnpy1, ext2, fgf1a, fgfbp1a, fgfr1a, fgfr1b, fgfr4, gata3, kl, trim71, zdhhc16a, zeb2a
